anchored component of synaptic vesicle membrane
Homo sapiens, Harmonizome dataset SynGO Synaptic Gene Annotations

Set type: biological term
Association: gene-biological terms associations from curated gene annotations
Measurement: association by literature curation

Genes (20):
- RAB3B (RAB3B, member RAS oncogene family)
- RAB5B (RAB5B, member RAS oncogene family)
- RAB27B (RAB27B, member RAS oncogene family)
- DNAJC5 (DnaJ heat shock protein family (Hsp40) member C5)
- RAB3A (RAB3A, member RAS oncogene family)
- RAB4B (RAB4B, member RAS oncogene family)
- RAB5A (RAB5A, member RAS oncogene family)
- RAB5C (RAB5C, member RAS oncogene family)
- RAB11A (RAB11A, member RAS oncogene family)
- RAB35 (RAB35, member RAS oncogene family)
- CPLX3 (complexin 3)
- RAC1 (Rac family small GTPase 1)
- RAB14 (RAB14, member RAS oncogene family)
- RAB2A (RAB2A, member RAS oncogene family)
- RAB3C (RAB3C, member RAS oncogene family)
- RAB4A (RAB4A, member RAS oncogene family)
- RAB7A (RAB7A, member RAS oncogene family)
- RAB26 (RAB26, member RAS oncogene family)
- RAB11B (RAB11B, member RAS oncogene family)
- RAB10 (RAB10, member RAS oncogene family)
